Organism: Mus musculus
Source: Gene Ontology annotations
Aspect: molecular function
Evidence codes: IBA biological aspect of ancestor; IDA direct assay; IEA electronic annotation; ISO sequence orthology; ISS sequence or structural similarity

Genes annotated directly (8):
- Efcab9: enables, IDA PMID:31056283; IBA
- Efhb (EF hand domain family, member B): enables, ISS; IBA; IEA; ISO
- Efhd2 (EF hand domain containing 2): enables, ISO
- Micu3: enables, ISS; ISO; IEA
- Efhd1 (EF hand domain containing 1): enables, ISS; IBA; IEA; ISO
- Micu2: enables, ISS; IEA; ISO
- Micu1: enables, IDA PMID:24560927; IDA PMID:27818145; IEA; ISO
- Syt1 (synaptotagmin I): enables, IDA PMID:21521611; IBA; ISO

Genes annotated directly: enables, IBA (14):
- Syt12 (synaptotagmin XII)
- Syt3 (synaptotagmin III)
- Syt11 (synaptotagmin XI)
- Syt2 (synaptotagmin II)
- Syt17 (synaptotagmin XVII)
- Syt13 (synaptotagmin XIII)
- Syt6 (synaptotagmin VI)
- Syt5 (synaptotagmin V)
- Syt7 (synaptotagmin VII)
- Syt9 (synaptotagmin IX)
- Syt8 (synaptotagmin VIII)
- Syt10 (synaptotagmin X)
- Syt4 (synaptotagmin IV)
- Syt15 (synaptotagmin XV)

GO term: calcium ion sensor activity
Binding to and responding, e.g. by conformational change, to changes in the cellular level of calcium ions (Ca2+).
Identifier: GO:0061891
Parent terms: is a metal ion sensor activity
